Cell type: Innate lymphoid cell, Heart
Species: Mus musculus
Database: CellMarker 2.0
Cell Ontology: CL:0001065
Papers: Single-Cell RNA Sequencing to Dissect the Immunological Network of Autoimmune Myocarditis. Circulation 2020 (PMID 32431172)
Tissue: Heart
Condition: normal

Marker genes (1):
- Gata3 (GATA binding protein 3): experiment (PMID 32431172)
